Set: Hepatocellular carcinoma adult
Species: Homo sapiens
Database: Enrichr library Rare Diseases GeneRIF Gene Lists
Set type: genes associated with a disease
Resource: https://www.ncbi.nlm.nih.gov/gene/about-generif

Genes (134):
SALL4, KRT19, MIR29A, ESR1, ATAD2, SPP1, VIM, MIR143, TERT, NOTCH1, HULC, MIR204, CXCL8, PTGS2, MIR221, MIR222, SOX2, MT1M, GAS5, MIR137, MIR106B, AGER, IL6, PROM1, VEGFA,
IGF1, MIR200A, MIR199A1, TNF, MIR126, MIR499A, F2, HLA-DPB1, MIR424, TGFB1, UCA1, CAV1, MIR26A1, CCND1, EGFR, MIR149, PKM, TP53, JUN, SMAD7, MIR210, KLF2, GOLM1, MIR34A, GGT1,
PVT1, MUC1, AKT1, IGF2BP1, KDR, ABCB1, SOCS1, CEACAM1, MIR148A, MIR21, ANXA2, ZEB1, SIRT1, MIR192, FOXM1, CD274, AFP, BAX, TWIST1, PIK3CA, MIR122, MMP2, MIR130B, MICA, CD44,
SIRT3, MALAT1, GPC3, HIF1A, IL10, TLR2, FBXW7, STAT3, ALDH2, TLR4, AKR1B10, SOCS3, SERPINB3, STAT4, HOTAIR, MBL2, CXCR4, RECK, MIR125A, EPCAM, MIR203A, PDCD1, MACC1, CDKN2A, MIR146A,
CDH1, EZH2, EPHA2, IFNL3, FABP1, BCL2, PTEN, MTOR, MIR196A2, VTCN1, NFKB1, YAP1, MIR152, IGF2BP3, NEK2, CDKN1A, CCN2, MIR200B, MIR338, MIR101-1, MDM2, GSK3B, CRP, COPS5, HMGB1,
ZEB2, IFNG, CCAT1, MMP9, PNPLA3, CTNNB1, XRCC1, DKK1, RB1
